Disease: spermatogenic failure 52
Species: Rattus norvegicus
Database: Alliance of Genome Resources disease annotations
Description: A spermatogenic failure that is characterized by non-obstructive azoospermia resulting from meiotic arrest at the spermatocyte stage that has material basis in homozygous or compound heterozygous mutation in C14orf39 on chromosome 14q23.1.
Identifier: DOID:0112270
Synonyms: SPGF52
Parent terms: is a autosomal recessive disease; is a spermatogenic failure; is a azoospermia
Evidence codes: IEA electronic annotation

Associated genes (1):
- Six6os1 (Six6 opposite strand transcript 1): implicated via orthology, IEA based on C14orf39 (Hsa)
